PMC7674452-41598 2020 76891 MOESM1 ESM.xlsx-Enrichment Down-Reg genes-Unnamed 17
Homo sapiens, Enrichr library Rummagene signatures

Study: PMC7674452
Set type: gene sets mined from supplementary tables of open-access papers
Resource: https://rummagene.com/

Labelled down (33):
- CAMK2G (calcium/calmodulin dependent protein kinase II gamma)
- PINK1 (PTEN induced kinase 1)
- OSBP (oxysterol binding protein)
- NDUFA9 (NADH:ubiquinone oxidoreductase subunit A9)
- ATP6V1F (ATPase H+ transporting V1 subunit F)
- MAN1C1 (mannosidase alpha class 1C member 1)
- UBE2NL (ubiquitin conjugating enzyme E2 N like (gene/pseudogene))
- NDUFS1 (NADH:ubiquinone oxidoreductase core subunit S1)
- PRKAR2B (protein kinase cAMP-dependent type II regulatory subunit beta)
- BCAT1 (branched chain amino acid transaminase 1)
- ATP6V1D (ATPase H+ transporting V1 subunit D)
- VAPB (VAMP associated protein B and C)
- RAN (RAN, member RAS oncogene family)
- CD55 (CD55 molecule (Cromer blood group))
- PRKCB (protein kinase C beta)
- PPIA (peptidylprolyl isomerase A)
- PLCB1 (phospholipase C beta 1)
- ACLY (ATP citrate lyase)
- UQCRC2 (ubiquinol-cytochrome c reductase core protein 2)
- GOT1 (glutamic-oxaloacetic transaminase 1)
- KIF3C (kinesin family member 3C)
- UBE2N (ubiquitin conjugating enzyme E2 N)
- KLC2 (kinesin light chain 2)
- SNCA (synuclein alpha)
- SUCLA2 (succinate-CoA ligase ADP-forming subunit beta)
- VWA5A (von Willebrand factor A domain containing 5A)
- PSMD1 (proteasome 26S subunit, non-ATPase 1)
- ATP6V1E1 (ATPase H+ transporting V1 subunit E1)
- NUP50 (nucleoporin 50)
- PAFAH1B1 (platelet activating factor acetylhydrolase 1b regulatory subunit 1)
- PPP2R2B (protein phosphatase 2 regulatory subunit Bbeta)
- SCN3A (sodium voltage-gated channel alpha subunit 3)
- PRKACB (protein kinase cAMP-activated catalytic subunit beta)
